Gene list: Embryonic stem hES H1 PDB:200035 8plex protein rep1-1
Species: Homo sapiens
Database: Enrichr library ProteomicsDB 2020
Set type: proteins with high abundance in a cell line or tissue by mass spectrometry
Resource: https://www.proteomicsdb.org/

Genes (507):
RPP14 PKMYT1 NIFK ILF3 EVI5 SH3D19 EIF4G1 UQCR11 ESRRA TRMT1 RUVBL1 MT-ATP6 MRFAP1 DAG1 GNG12 ADSS2 NUDT4 PIGN IGF2BP3 ARF3 TJP2 DHDDS BAG4 MINPP1 ADAT1
GPRC5B GCFC2 CNOT12 PPP2R1B MCM7 CDS2 RAB3B HNRNPA0 ORC3 TPCN1 LMTK2 ACBD3 ANKRD11 TAF10 PPP1CC DNMT3A SRPK1 PPM1G GPS1 PAICS SLC27A3 ENOSF1 HMGCS1 C17orf75 PELP1
CDK18 RAD51AP1 FKBP3 LARP6 FCER1G IGFBP2 ABCF1 ORC4 PPM1H VSNL1 TBX3 DNAJA1 RPS6 GPN3 ARID3B FAAP100 WDR62 DYNC2H1 LTN1 UBAP2 H2BC26 TNPO1 HYPK EIF3E ZNF687
RGL2 ZBTB2 HMOX1 SIK2 PDHB SNRPA1 CAD NDUFB4 HSBP1 DPYSL3 PIAS4 ANAPC13 FEM1B UBAP2L PSMC3 MAP7 IPO5 PHF21A ZCCHC3 ACLY RNF167 CBFA2T2 ZMYM3 ARHGEF10 DNMT3B
RPS26 NF1 SECISBP2 U2AF1 PGM2L1 MCM6 ARL6IP4 EIF2S2 TRIP6 TSPAN6 CHAF1A CCT5 C1orf50 CNN2 DPYSL2 PKLR SAMD4B HDGFL3 MARCKS LIN28B MSH2 BIRC2 MDN1 RRP1 HNRNPAB
ASB3 TLN2 EFTUD2 BRCA1 VRTN EXOSC7 POFUT4 MED11 THADA SLC7A8 ADH5 WDR36 APP ACACA MCM2 VAT1L KIF1A RBM4 ROR1 TCEAL4 IMPACT NASP SYNGR1 SEPTIN9 FBLL1
ATXN7L3B BRD3 PIAS2 USP40 FGF2 CASZ1 NDUFB11 AFDN HELLS ADD2 CRABP1 EDRF1 CCNB2 TAF7 ATP5MF AHDC1 HEATR5A GART WDFY3 ECPAS MCM5 PGRMC1 ALDH7A1 SNRPF AARS1
ZMYND8 HEXIM1 SMARCA1 BCAT1 SALL2 PLXNA2 HSPA4 NAV2 MMS19 ATL2 EHMT1 MAP3K1 TRIM28 ATP5F1D CYP2S1 CARHSP1 NDEL1 MCM3 UGP2 GTF2IRD1 MEX3D CSRP2 NONO HSPBP1 KDM5B
IGF2BP1 CDO1 FBXO30 DHX57 C6orf132 HOMER1 SSB PPP1CA SND1 PBX1 PEX26 ASPM CLTCL1 JARID2 REST PALS1 TRERF1 NEK4 CAMKV CCT4 EIF1B PTBP2 FDFT1 TNRC18 EXOC6B
CHLSN DHX36 KPNA3 SIRT1 TCEA1 DFFA COPE CNPY2 SUPT5H EMG1 SH3PXD2B TUBB2A JMJD1C DYNC1I2 PNO1 ELOF1 SOWAHC RAB13 TMEM39A TEPSIN ARAP3 BARD1 DPY30 SMARCC1 RPS23
CBS FBXO11 SERPINB7 ITGB8 RRP36 TTK FBXO44 SMARCA5 ETF1 PMS1 XPO5 STARD13 SRSF6 EPN1 PPP2R1A NXN N4BP3 VANGL2 CCNL2 SHPRH CNDP2 PCYT1B PPP1R14B SLC9A6 SNAPC4
CHTOP SIRAL1 NUDC AASS PHF23 PTGR2 BCL7B SENP6 CPVL SCD ENAH SNAP47 UCK1 KDM6A MEN1 CDC50B XPR1 PRMT1 RAB3IP CDK2AP1 PSME4 CGNL1 TJP1 GPSM1 HYCC1
PHGDH CCT2 CSPP1 EMC4 IARS1 MYADM PHLPP1 RIN2 ZNF207 POLR2M CTNNAL1 ESF1 POLI FADS1 TMPO APEX1 G6PC3 DYNLL1 SREBF2 AGPS TRIM24 PMF1 DHFR WDR48 ZBTB35
SLC75A1 BICD1 TIMM8A CSDE1 PSMC2 OTUD4 LUZP1 IP6K1 ARHGAP21 EWSR1 POU2F1 TLE1 RAB17 PTDSS2 HSD11B2 AP3S2 ALKBH8 ZMYM1 ZNF593 EIF5 FBLIM1 SHC1 LARS1 TOP2A ARMCX1
SCOC TTC21B PGPEP1 DDX17 PRKDC TENM3 CADPS2 GSTCD WASH6P CBX5 ARFGEF1 SRSF1 WDR45B FSTL1 DAZAP1 SRP14 LYST TACC3 ERICH1 CSNK1E TXNL1 AHCYL2 RAB12 TNRC6C PRRC1
GAL CBLB RCC2 CHTF8 SNX14 RCN2 L1TD1 SIRAL2 NAE1 ZGPAT SF3A1 PAIP1 ATG16L1 ARHGEF11 ZNF532 PPP4C SOX2 ESRP1 CDC123 TXNDC15 EPC1 AURKB CCNL1 OSBPL10 TSLIG3B
ARNT PFDN6 ZFC3H1 NCAPD3 TBL3 MYH10 PSRC1 ZHX2 DPYSL5 WDR6 LATS1 PALD1 ARHGAP39 HNRNPH3 SMN2 SHPK ALPL RFC2 ARMCX2 FBXO2 ATP6V0D2 DDX5 ATG9A FERMT2 SMPDL3B
LIN28A MYBBP1A PTPA TIMM8B FXR1 SIX4 TBCD MTA3 NFRKB UBL7 RTTN MSH6 SMS IGF2BP2 LTA4H KIF5C URM1 DDX47 ING1 DYNLRB1 PPAT MLC1 CENPH NVL MLLT11
CNN3 PEG10 ZNF428 MANSC1 NAV1 LRPPRC HMGA2 CCDC8 FUNDC1 HIGD1A RCOR2 PAIP2 CENPK DROSHA ATP6V1H PLD3 BCOR QRICH1 SPICE1 KCTD14 MAGI1 RBPMS PSAT1 BRD9 PHF12
USP37 KIF20B SEPHS1 RAB5A PODXL G3BP1 SGF29 IWS1 SMARCA4 PSME3 CRMP1 DDX21 VIRMA MAP2K6 SKA3 PWWP2A SAAL1 GJA1 BTF3 APOE SMARCD1 ZWILCH ATP5PF QSER1 SELENON
ITM2C PAWR FASTKD2 ENPP1 TUBB2B ZNF121 DDX39B
